# luminal epithelia of prostatic urethra, urethra male

Organism: Homo sapiens
Source: Human Reference Atlas ASCT+B tables
Organ: urethra male
References: DOI: 10.1002/path.5751

Gene markers (3):
- KYNU (kynureninase)
- PIGR (polymeric immunoglobulin receptor)
- SCGB3A1 (secretoglobin family 3A member 1)

Located in: prostatic urethra
